MICU1 (Homo sapiens): relations recorded in MSigDB transcription factor motif sets

MICU1 has its expression controlled by ARNT; IRF1; MAX; MYC; SREBF1.